PROMAZINE
Homo sapiens, Harmonizome dataset DGIdb Drug Targets 2026

Link: https://dgidb.org/results?searchType=drug&searchTerms=PROMAZINE
Set type: drug
Association: protein-drug associations by data aggregation and curation
Measurement: association by data aggregation

Genes (18):
CHRM5 DRD4 ADRA1B ADRA1D CHRM4 DRD1 ADRA1A HTR2C CHRM2 DRD2 CHRM3 CHRM1 HRH1 HTR2A DRD3 HIF1A CYP1A2 CYP2D6
